Organism: Homo sapiens
Source: Probes & Drugs

Targets (75):
- AAK1 (AP2 associated kinase 1): biochemical pActivity 6.99
- ABCB11 (ATP binding cassette subfamily B member 11): biochemical pActivity 4.48
- ADCK1 (aarF domain containing kinase 1): biochemical pActivity 7.4
- BMP2K (BMP2 inducible kinase): biochemical pActivity 4.25
- BRAF (B-Raf proto-oncogene, serine/threonine kinase): biochemical pActivity 5.2
- CAMK2B (calcium/calmodulin dependent protein kinase II beta): biochemical pActivity 8.46
- CAMK2D (calcium/calmodulin dependent protein kinase II delta): biochemical pActivity 8.15
- CAMK2G (calcium/calmodulin dependent protein kinase II gamma): biochemical pActivity 7.52
- CAMKK2 (calcium/calmodulin dependent protein kinase kinase 2): biochemical pActivity 5.58
- CCNA2 (cyclin A2): biochemical pActivity 7.32; cellular pActivity 6.56
- CCNB1 (cyclin B1): biochemical pActivity 5.79; cellular pActivity 6.43
- CCND1 (cyclin D1): biochemical pActivity 8.7; cellular pActivity 8.59
- CCND3 (cyclin D3): biochemical pActivity 8.21; cellular pActivity 8.82
- CCNE1 (cyclin E1): biochemical pActivity 6.3; cellular pActivity 6.46
- CCNE2 (cyclin E2): biochemical pActivity 6.5
- CCNH (cyclin H): biochemical pActivity 5.74
- CCNK (cyclin K): cellular pActivity 7.19
- CCNT1 (cyclin T1): biochemical pActivity 7.24; cellular pActivity 7.0
- CDK1 (cyclin dependent kinase 1): biochemical pActivity 8.29; cellular pActivity 7.25
- CDK16 (cyclin dependent kinase 16): biochemical pActivity 7.3
- CDK2 (cyclin dependent kinase 2): biochemical pActivity 7.32; cellular pActivity 6.56
- CDK4 (cyclin dependent kinase 4): biochemical pActivity 8.21; cellular pActivity 8.82
- CDK5 (cyclin dependent kinase 5): biochemical pActivity 7.09
- CDK5R1 (cyclin dependent kinase 5 regulatory subunit 1): biochemical pActivity 6.45; cellular pActivity 6.42
- CDK6 (cyclin dependent kinase 6): biochemical pActivity 8.07; cellular pActivity 8.0
- CDK7 (cyclin dependent kinase 7): biochemical pActivity 6.18
- CDK9 (cyclin dependent kinase 9): biochemical pActivity 7.24; cellular pActivity 7.0
- CILK1 (ciliogenesis associated kinase 1): biochemical pActivity 7.28
- CIT (citron rho-interacting serine/threonine kinase): biochemical pActivity 6.1
- CLK1 (CDC like kinase 1): biochemical pActivity 8.61; cellular pActivity 7.14
- CLK2 (CDC like kinase 2): cellular pActivity 6.73
- CLK3 (CDC like kinase 3): cellular pActivity 5.13
- CLK4 (CDC like kinase 4): biochemical pActivity 7.89; cellular pActivity 7.05
- CSNK2A1 (casein kinase 2 alpha 1): biochemical pActivity 6.93
- CSNK2A2 (casein kinase 2 alpha 2): biochemical pActivity 7.72
- DYRK1A (dual specificity tyrosine phosphorylation regulated kinase 1A): biochemical pActivity 7.48; cellular pActivity 7.79
- DYRK1B (dual specificity tyrosine phosphorylation regulated kinase 1B): cellular pActivity 8.18
- DYRK2 (dual specificity tyrosine phosphorylation regulated kinase 2): biochemical pActivity 7.21; cellular pActivity 7.4
- DYRK3 (dual specificity tyrosine phosphorylation regulated kinase 3): cellular pActivity 7.69
- DYRK4 (dual specificity tyrosine phosphorylation regulated kinase 4): cellular pActivity 5.45
- EGFR (epidermal growth factor receptor): biochemical pActivity 5.02
- EIF2AK1 (eukaryotic translation initiation factor 2 alpha kinase 1): biochemical pActivity 5.32
- FLT3 (fms related receptor tyrosine kinase 3): biochemical pActivity 5.9; cellular pActivity 5.9
- GAK (cyclin G associated kinase): biochemical pActivity 5.66
- GSK3A (glycogen synthase kinase 3 alpha): biochemical pActivity 7.89
- GSK3B (glycogen synthase kinase 3 beta): biochemical pActivity 7.89; cellular pActivity 7.19
- HIPK2 (homeodomain interacting protein kinase 2): biochemical pActivity 7.51; cellular pActivity 7.51
- HRH1 (histamine receptor H1): biochemical pActivity 4.64
- HRH3 (histamine receptor H3): biochemical pActivity 6.51
- HTR2A (5-hydroxytryptamine receptor 2A): cellular pActivity 4.55
- HTR2B (5-hydroxytryptamine receptor 2B): cellular pActivity 4.72
- IRAK1 (interleukin 1 receptor associated kinase 1): biochemical pActivity 6.9
- KCNH2 (potassium voltage-gated channel subfamily H member 2): biochemical pActivity 5.09
- KDR (kinase insert domain receptor): biochemical pActivity 4.85
- MAP4K4 (mitogen-activated protein kinase kinase kinase kinase 4): biochemical pActivity 5.88
- MAPK10 (mitogen-activated protein kinase 10): biochemical pActivity 6.41; cellular pActivity 6.41
- MAPK8 (mitogen-activated protein kinase 8): biochemical pActivity 5.42
- MNAT1 (MNAT1 component of CDK activating kinase): biochemical pActivity 5.41; cellular pActivity 5.46
- NTRK1 (neurotrophic receptor tyrosine kinase 1): biochemical pActivity 5.99; cellular pActivity 5.99
- PDE4D (phosphodiesterase 4D): biochemical pActivity 5.5
- PIM1 (Pim-1 proto-oncogene, serine/threonine kinase): biochemical pActivity 7.72
- PIM2 (Pim-2 proto-oncogene, serine/threonine kinase): biochemical pActivity 5.47
- PRKCA (protein kinase C alpha): biochemical pActivity 6.28
- PRKCB (protein kinase C beta): biochemical pActivity 5.79
- PRKCD (protein kinase C delta): biochemical pActivity 6.1
- PRKD2 (protein kinase D2): biochemical pActivity 5.68
- PRKD3 (protein kinase D3): biochemical pActivity 5.74
- PTGS2 (prostaglandin-endoperoxide synthase 2): biochemical pActivity 4.58
- REP: biochemical pActivity 5.18
- ROS1 (ROS proto-oncogene 1, receptor tyrosine kinase): biochemical pActivity 6.0
- STK10 (serine/threonine kinase 10): biochemical pActivity 5.61
- STK16 (serine/threonine kinase 16): biochemical pActivity 6.3
- STK17A (serine/threonine kinase 17a): biochemical pActivity 6.18; cellular pActivity 6.18
- TAOK1 (TAO kinase 1): biochemical pActivity 6.97
- TAOK3 (TAO kinase 3): biochemical pActivity 5.76

Compound: ABEMACICLIB
